# KLF3 (KLF transcription factor 3)

Organism: Homo sapiens
Source: ChIP-Atlas target genes
Method: ChIP-seq peaks within 1 kb of the transcription start site, averaged over public experiments; at most 1,000 genes are listed

Genes ranked by mean peak score (1000):
ECHDC3, GET4, ABTB1, CSNK2A2, SACS, HNRNPA2B1, CBX3, SREBF1, GPC1, MCRIP1, PCNT, C21orf58, TMEM131L, RAPH1, FHIP1A, SLC66A3, LRFN4, KLF3, FAM120AOS, FAM120A, RBX1, HEXD, TMEM54, AMZ2, ZFP28,
PCMT1, CFAP418, GRSF1, MYO5A, SGPP1, CBX2, ODC1, FAM107B, WIPI1, ATRIP, MIB1, PLA2G12A, RSRP1, C9orf72, STX1A, TEX264, UBE2L5, GDI1, FBXO33, ARSA, TSPAN14, LAMTOR3, ARL4C, ZBTB24, UNC13D,
SLC6A9, CARS2, TNIP2, CYB5R3, SDC4, PSTK, PEPD, RAB11FIP1, TC2N, WDR47, LZTS1, PNPLA7, MRPL41, ENTPD2, USP25, CAPN5, AK7, RAB2A, RNF32, FAM177A1, LRRFIP1, GPR157, ABLIM2, ICE1, CLTCL1,
CDC20, SYT7, CTCF, BNIP3, PSMG4, DSP, CORO2A, SEMA3F, SETD6, CTNNA1, ST6GALNAC2, TNFAIP3, IQGAP1, MYLK, AGAP11, SKIL, ATP11B, ASTL, CYRIA, VGLL4, PHC2, TMEM158, KIDINS220, MATN3, CBL,
SPMAP2L, USP12, RAPGEF5, PSMF1, NCOA1, TMEM8B, FAM221B, PLCG2, PANK3, LGALS3, NFKBIZ, CFAP410, KIAA0040, ANKRD36, RNF38, KIF3C, OPTN, CCDC3, UHRF2, NMT2, DSG2, FBXL3, ANKRD36C, PIM1, PDCD5,
ZCCHC24, PCGF5, ANAPC4, CHAMP1, KREMEN1, GNA13, ARID3B, SELENON, RHOG, SPATA33, CNNM4, RTF2, NIFK, RMC1, NUDT14, TUBB2A, PARP4, TSPAN9, RAB33B, MIA3, TUBB, TDRD7, EPS15, PKNOX1, NUMBL,
PSMD2, TCF3, SYK, KLF15, PCYOX1, RAB20, C2CD2, INKA2, DDX20, GMFB, MTHFD1, ADCY9, METRNL, STK17B, APH1B, SYBU, TEAD3, MTCP1, CMC4, BRCC3, KMT2A, PTBP3, ANKRD36B, EPPK1, TBC1D8,
PDLIM1, SLC27A4, HR, DGKH, ASAP2, BMP2K, ANKRD12, CCM2, SACK1F, PHF7, BAP1, SCAPER, EGFL7, NME2, POFUT2, RAB3IP, PFKP, UNKL, PLAG1, CHCHD7, UCP2, LRRFIP2, HOMER2, ATP1B3, VPS13A,
AKTIP, ERICH2, RBM6, FBXL12, PLEKHO2, NTAN1, FSD1L, RCAN3, PLD6, LLGL2, PPP3CB, CYBC1, MAFK, ABHD6, ACOT7, NKD1, ANKRD35, TUBB4B, KHK, CDC42EP3, TRIM36, PGAP6, LAMA3, MTDH, IQANK1,
SACK1H, SOD2, RNF215, NFIL3, SNTA1, CMTM4, MAP7D3, NIBAN2, MAD2L2, KIF17, CCNT2, TMEM120B, JOSD1, PHLDA2, SLC15A4, TTLL12, IAH1, CDH15, RAB22A, AXIN1, ARHGAP33, SNX25, RALGPS1, SGTB, NLN,
ZBTB37, NRAS, AP1M1, CAMK2N1, HNRNPH1, C12orf75, SIRAL2, PDE2A, CBFA2T2, GPRIN1, RDX, SF3B6, FAM228B, IGSF3, IMPDH1, ASPSCR1, CCNDBP1, VPS37D, COBL, SVBP, ERMAP, PKP2, CDC42EP1, ANXA5, PRMT2,
PCID2, CUL4A, C1QL1, TPD52, SEMA5A, MCOLN2, ARHGDIA, NGLY1, AP3S1, PRELID3A, FUT4, OTX1, VAMP3, KLF11, CCNY, SCARB1, DNAJC13, SEZ6L2, ASPHD1, DYRK3, ZNF367, GPR146, BAIAP2L1, ZMIZ2, TMSB10,
POLI, DEGS2, PDP1, ZNF664-RFLNA, ZNF664, CCDC92, NFYB, LIFR, PIP4K2B, ITGB1BP1, CPSF3, STX2, FUT1, WDR45B, CCDC110, TARS3, ADAMTSL5, MYZAP, GCOM1, KRI1, PCGF3, RALB, SEMA3C, IL11, RORA,
OSTF1, NMRK1, PERP, MGMT, CSNK1G2, ZNF783, DYNLT1, INSR, TRIM3, BPHL, ZNF22, BCAP31, ABCD1, SLC7A1, OSBPL1A, RAP1GDS1, CDK5R1, HEBP2, YWHAH, PIP4K2A, FBXL13, ARMC10, H6PD, SYNE3, TCFL5,
KATNAL1, MOB3A, IZUMO4, PINK1, TMEM185B, ZDBF2, DNPEP, B4GALNT3, RPL39L, CEP68, TTC4, REL, CSPG5, ZNF746, FNBP1, IQCH, AAGAB, PIN1, MIOS, IRF1, SH3BP2, NRTN, USP43, CEP170B, SPIRE1,
PSMG2, SUSD1, SERTAD3, AHCYL2, TOP1MT, LYSMD4, MRPL44, VKORC1L1, L2HGDH, DNER, DMAC2L, B3GNT4, ILKAP, WIZ, WDR35, TEAD1, PRODH, LOC102724788, HLCS, BAIAP2, HEY1, UBTD2, SLC61A1, MYBL2, CLK3,
NFIB, FGFR3, UBE2Q2, RBCK1, CDC42BPA, ERN1, PUF60, CAMKK1, AGPAT2, SIK1B, SIK1, DUSP3, ARFGEF3, LSS, CLBA1, RGCC, SOWAHC, SEPTIN10, PRSS27, ARAP1, PDXDC1, OVOL1, SMIM14, KATNA1, C6orf132,
MTMR9, FBRSL1, CCNE1, MAP3K14, PHF5A, CTNNB1, ACO2, TESK1, MXRA7, DTNB, UBP1, CATSPERQ, MEX3D, DCBLD1, CD9, SMARCB1, PTGDS, CTNNBIP1, SHLD2, GLUD1, ZC2HC1C, RBM38, ACYP1, SFI1, AP5B1,
PLD2, CAPZB, SH2B3, HSPE1-MOB4, HSPE1, HSPD1, HDAC11, C19orf12, TRIP13, TANK, GRAMD1A, BRD9, PRPF39, NPC2, ISCA2, CNDP2, TMEM18, ANKEF1, LIMS1, SLC30A4, FADS3, CDC42BPB, PPP5D1P, H3-3A, DRC4,
DBNDD1, CALM3, RAN, RPP40, MYCL, STARD4, SENP8, MYO9A, MEF2A, ADCY3, CERS4, PARVB, GSE1, TTL, SCFD1, RAC3, VWA3B, RAB3IL1, POLK, MAOA, CERT1, MPHOSPH6, COL6A1, NXN, LYPD6B,
SYNCRIP, PIK3CD, KIF2A, SOD1, EFEMP2, OPN3, CHML, HS1BP3, QSOX1, ZNF335, SELENOS, GRAMD4, DNAAF9, ARRDC1, PLXND1, TUBA1C, FAM114A1, SLC44A2, PRPSAP2, CMIP, CD99, CASP9, ULBP1, SARM1, UBIAD1,
SNRNP200, RALGDS, BBC3, IFNAR2, PNMA1, FZD4, PGBD5, DYRK1A, ZNFX1, NACC1, GNAI1, UNC119, PHACTR4, STX3, HSPA12A, SGK1, NDRG1, PANX1, LZTS3, SMURF2, KCTD12, CCNQ, TIGAR, METTL23, JMJD6,
ACSL1, SSH2, RPL26, TLCD3A, CD55, PRICKLE4, FRS3, PICALM, SNAPC3, ACTR10, FOXO6, ADD1, GALK1, PDPK1, NAP1L4, RAB1B, FKBP9, C19orf33, CCNA1, SPTSSA, PTGER4, HIVEP1, INTS11, ERO1A, CPTP,
HPS3, ZNF592, OSBPL9, EFNB2, CERS5, ICMT, MGAT1, N4BP3, RBPJ, BEGAIN, SLC22A31, MED26, CDC20B, BRD3, PKM, PPP1CA, PCNA, LUC7L3, CDS2, CELSR1, GSN, ASMTL, SLC25A24, BICDL1, POMGNT1,
JAK1, ING5, HIP1, TPST2, RCL1, GGNBP2, TRAM2, MTMR10, NPDC1, CLMN, TRAF4, OVOL2, B4GALT1, GDF5, CEP250, TXNDC11, PRXL2C, LYRM4, FARS2, BRI3, SRI, CARM1, NDEL1, LPIN1, BARD1,
SYNGR2, ST3GAL3, PPFIBP2, SPIRE2, KIAA0232, ASS1, C8orf82, INPPL1, SPACA9, RHBDF1, AK8, SPSB1, SERGEF, CD151, ITPRID2, ANKRD40, SLC75A1, ZNHIT1, PLOD3, NELFB, ELMO3, TBCB, POLR2I, KATNBL1, DLGAP4,
PLD5, SLC8B1, ARHGEF3, SELENOM, EZR, AHR, CAPRIN2, ZFP42, FGF22, NDUFAF6, SIAH1, MYRIP, ITGB1, IRS2, MINDY2, APLP2, TPCN2, RASSF8, GPRC5B, SELENOW, RCE1, RAP2A, LIMK1, SIMC1, MIB2,
IFT81, ZDHHC12, SNAP29, PI4KA, ZDHHC23, SMPD1, ETHE1, TKT, ACO1, RILP, XPO6, PRPF40A, ARL6IP6, DENND3, TUBB3, FOXN2, STK32C, LRRC27, MCRS1, ECI2, PATJ, USP3, SS18L2, SEC22C, FGFR4,
SNX8, TMEM120A, KIF13B, ESRP2, SIRT3, PSMD13, PPP1R14C, ZFYVE28, CFAP99, SPIN1, RIC1, RHPN2, ERLIN2, PLEKHA3, SYNJ2, EPS8L2, DEAF1, WTAP, VAV2, STRADA, EFNA1, ZNF414, SNTB2, MSH6, PDCD6,
LYPLA1, NQO2, C1orf159, PPARA, JAZF1, YEATS2, MYL12B, NCOA3, OSGIN2, KIF5C, ABRAXAS1, INIP, RELL1, PRKCD, CASP3, MFSD12, GXYLT1, FZD5, POGZ, LPIN2, ABCB10, GNA12, RNF2, MAPK8IP1, TNFRSF11A,
MLLT10, CSNK1D, LDLRAD3, CDKL1, ADAM15, SYCE2, ADPRS, SERTAD2, DOCK9, CCNF, QTGAL, SEPTIN2, HDLBP, DHRS12, ARPC1B, ZNF438, RAB40C, NPHP3, DOCK5, ZNF808, MFSD6, DOCK6, PRDX1, MECR, KCNIP3,
KBTBD2, BOLA3, MICAL1, ATXN3, WDR37, SERINC2, BLVRA, CSGALNACT2, STX17, HGSNAT, CDC42EP2, ZNF217, MYORG, CCSAP, MXD4, STX7, RGS9BP, ITPK1, ANKRD50, ANKRD27, MRPL40, HIRA, ZFR, PAQR8, MAP3K9,
MBD2, H3C15, H3C14, H2AC19, H2AC18, STK24, FEZ2, MBOAT2, CAV2, FPGS, MAST2, RNH1, HSF1, BOP1, ZNF354A, ZNF841, MAPK8, MICU1, LSM14B, JDP2, PLEC, HNRNPL, ZNF395, GTF2A1, GPX1,
ALMS1, LATS1, WASF2, C8orf33, ACAT1, CCDC88C, PARVA, PRKCZ, TMEM219, MAPK3, TMEM222, NHSL3, ZKSCAN2, SLC4A3, HSPH1, CISD3, STX11, UGDH, TTC7A, MCFD2, SGCB, RAC1, NRBP2, SLC25A16, HCFC2,
GLT8D2, FGFRL1, PIGZ, IL10RB, SMARCC1, FDX1, ZNF160, TBC1D9B, NIPSNAP2, SDE2, ALG9, NINL, ZBTB20, SQLE, KCTD11, ADA, TENT5C, TBC1D14, POLE4, TNFRSF12A, SNAI3, MPC2, DCAF6, PFKL, SLC22A15,
RRP15, MED31, C17orf100, SP1, WTIP, UGCG, SLC20A1, SH3BP4, PRELID2, EIF4E3, CORO1B, NBPF1, PPP4R1, TMEM255B, TAF9, SYNC, RAD17, AK6, SS18L1, PSMA7, ATRN, ZNF70, SEMA4B, PSMG1, SEC61A2,
RHBDL1, DPYSL2, TEAD4, NT5DC3, BRD7, MARK4, MAP3K21, SIGIRR, SPMIP4, PPM1G, HABP4, RASSF4, MEX3B, RHOQ, ATP6V1E2, EIF4EBP1, SMIM19, SLC20A2, FAM219B, LPGAT1, SSH3, CRTC3, DRAP1, C11orf68, GARRE1,
LOC100287896, LIPT2, UAP1L1, RAB11FIP5, RFNG, GPS1, FBXO3, URGCP, UBE2D4, SLC67A1, GPR160, PSEN2, AFF4, MAP4, HES4, CLDND1, SCAF1, SOX12, SUMO3, ZBTB2, ZFP1, SH2D3C, FOXI3, SCP2, PEX10,
CCZ1B, CCDC112, SCYL1, RAI1, NAGK, ADCK5, DENND1A, MPP3, PBRM1, GNL3, KIF3A, GNB5, SLC2A4RG, TIPE1, LTA4H, PARP1, HERPUD2, GCK, DBI, C2orf76, TUT7, SRSF4, ULBP3, SLC29A2, TMEM52,
NR4A1, CBR1, VCPKMT, AGRN, ARHGAP8, ENAH, SHPK, NXPE3, CTNS, CDKL2, KLHL8, ESD, BANP, ZBTB34, MTURN, JUP, GCLM, BCAP29, UBE2L6, NSFL1C, NOD1, EFS, DALRD3, STIMATE-MUSTN1, STIMATE
